Compound: PSB 069
Species: Homo sapiens
Database: Probes & Drugs

Targets (14):
- KMT2A (lysine methyltransferase 2A): biochemical pActivity 5.0
- NT5E (5'-nucleotidase ecto): cellular pActivity 5.32
- THRB (thyroid hormone receptor beta): biochemical pActivity 4.1
- RECQL (RecQ like helicase): biochemical pActivity 4.5
- CDK2 (cyclin dependent kinase 2): biochemical pActivity 5.73
- BLM (BLM RecQ like helicase): biochemical pActivity 4.4
- ENTPD1 (ectonucleoside triphosphate diphosphohydrolase 1): cellular pActivity 4.8
- P2RY2 (purinergic receptor P2Y2): cellular pActivity 5.28
- P2RY12 (purinergic receptor P2Y12): biochemical pActivity 5.13
- FFP: biochemical pActivity 4.8
- P2RY4 (pyrimidinergic receptor P2Y4): cellular pActivity 5.52
- RORC (RAR related orphan receptor C): biochemical pActivity 4.7
- ENTPD2 (ectonucleoside triphosphate diphosphohydrolase 2): cellular pActivity 4.75
- MEN1 (menin 1): biochemical pActivity 5.0
